Hereditary Breast Carcinoma
Homo sapiens, miEAA, HMDD precursor

microRNAs (14):
hsa-mir-141 hsa-mir-15a hsa-mir-15b hsa-mir-195 hsa-mir-200a hsa-mir-200b hsa-mir-200c hsa-mir-29a hsa-mir-29c hsa-mir-30a hsa-mir-30b hsa-mir-30d hsa-mir-30e hsa-mir-423
